CD14-positive, CD16-low monocyte - Spleen
Homo sapiens, Enrichr library HuBMAP ASCTplusB augmented 2022

Set type: marker genes of a cell type
Resource: https://hubmapconsortium.github.io/ccf-asct-reporter/

Genes (102):
ABCC3 ADAP2 ADM AQP9 ARHGEF10L C1QA C1QB C1QC C2 C5AR1 CASP5 CD14 CD163 CD36 CDA CEBPD CES1 CFD CLEC4E CREB5 CSF1R CSTA CYP27A1 DSC2 EPB41L3
FCGR1A FCGR1BP FCGR3A FCGR3B FCN1 FPR1 FPR2 FPR3 GASK1B GOLM1 GPX3 HCK HK3 HMOX1 HNMT IGSF6 IRAK3 ITGAM KCNE3 LILRA1 LILRA3 LILRA6 LILRB1 LILRB2 LILRB3
LILRB5 LRP1 LRRC25 MAFB MARCO MCEMP1 MEFV MRAS MS4A14 MS4A4A MS4A6A MS4A7 NECTIN2 NFAM1 NLRC4 OSCAR P2RY13 P2RY6 PADI2 PID1 PLBD1 PTAFR PTX3 RBP7 RIN2
RNASE2 RTL5 S100A12 S100A8 S100A9 SERPINA1 SIGLEC9 SIRPB2 SLC11A1 SLC15A3 SLC1A3 SLC46A2 SLCO2B1 SMPDL3A SPI1 TGFBI THBD THBS1 TLR2 TLR4 TLR8 TMEM176B TNFAIP2 TREM1 VCAN
VNN1 VSIG4
